# autosomal recessive intellectual developmental disorder 71

Organism: Drosophila melanogaster
Source: Alliance of Genome Resources disease annotations
Evidence codes: IEA electronic annotation

An autosomal recessive intellectual developmental disorder that has material basis in homozygous mutation in the ALKBH8 gene on chromosome 11q22.

Associated genes (1):
- CG17807 (uncharacterized protein): implicated via orthology, IEA based on ALKBH8 (Hsa)

Identifier: DOID:0081232
Synonyms: ALKBH8-RELATED CONDITION; autosomal recessive mental retardation 71; MRT71
Parent terms: is a autosomal recessive intellectual developmental disorder
